Organism: Homo sapiens
Source: ChIP-Atlas target genes
Method: ChIP-seq peaks within 1 kb of the transcription start site, averaged over public experiments; at most 1,000 genes are listed

Genes ranked by mean peak score (12):
- RTEL1 (regulator of telomere elongation helicase 1)
- TANC2 (tetratricopeptide repeat, ankyrin repeat and coiled-coil containing 2)
- USP17L15 (ubiquitin specific peptidase 17 like family member 15)
- USP17L5 (ubiquitin specific peptidase 17 like family member 5)
- USP17L30 (ubiquitin specific peptidase 17 like family member 30)
- USP17L29 (ubiquitin specific peptidase 17 like family member 29)
- USP17L28 (ubiquitin specific peptidase 17 like family member 28)
- USP17L27 (ubiquitin specific peptidase 17 like family member 27)
- USP17L26 (ubiquitin specific peptidase 17 like family member 26)
- USP17L25 (ubiquitin specific peptidase 17 like family member 25)
- USP17L24 (ubiquitin specific peptidase 17 like family member 24)
- USP17L17 (ubiquitin specific peptidase 17 like family member 17)

Factor: CDC16 (cell division cycle 16)
